neuromuscular junction development, skeletal muscle fiber
Homo sapiens, Gene Ontology annotations

A process that is carried out at the cellular level which results in the assembly, arrangement of constituent parts, or disassembly of a neuromuscular junction that targets a skeletal muscle fiber.

Identifier: GO:0098529
Parent terms: is a neuromuscular junction development; part of skeletal muscle fiber development
Aspect: biological process
Evidence codes: IEA electronic annotation

Genes annotated directly (1):
- CNTNAP1 (contactin associated protein 1): involved in, IEA
